Set: GOBP_BONE_RESORPTION
Species: Homo sapiens
Database: MSigDB 2026.2.Hs, GO biological process
Description: bone resorption
Exact source: GO:0045453

Members (54):
- ACP5 (acid phosphatase 5, tartrate resistant)
- ADAM8 (ADAM metallopeptidase domain 8)
- ADCY6 (adenylate cyclase 6)
- ARAP1 (ArfGAP with RhoGAP domain, ankyrin repeat and PH domain 1)
- BGLAP (bone gamma-carboxyglutamate protein)
- CALCA (calcitonin related polypeptide alpha)
- CARTPT (CART prepropeptide)
- CD38 (CD38 molecule)
- CSF1R (colony stimulating factor 1 receptor)
- CSK (C-terminal Src kinase)
- DCSTAMP (dendrocyte expressed seven transmembrane protein)
- DEF8 (differentially expressed in FDCP 8 homolog)
- DLK1 (delta like non-canonical Notch ligand 1)
- DUSP18 (dual specificity phosphatase 18)
- GNAQ (G protein subunit alpha q)
- GNAS (GNAS complex locus)
- GPR137 (G protein-coupled receptor 137)
- GPR137B (G protein-coupled receptor 137B)
- GPR55 (G protein-coupled receptor 55)
- IL6 (interleukin 6)
- IL7 (interleukin 7)
- INPP5D (inositol polyphosphate-5-phosphatase D)
- ITGB1 (integrin subunit beta 1)
- ITGB3 (integrin subunit beta 3)
- KISS1 (KiSS-1 metastasis suppressor)
- KISS1R (KISS1 receptor)
- MC4R (melanocortin 4 receptor)
- NF1 (neurofibromin 1)
- P2RX7 (purinergic receptor P2X 7)
- PDK4 (pyruvate dehydrogenase kinase 4)
- PLEKHM1 (pleckstrin homology and RUN domain containing M1)
- PRKACA (protein kinase cAMP-activated catalytic subunit alpha)
- PRKCA (protein kinase C alpha)
- PTH (parathyroid hormone)
- PTH1R (parathyroid hormone 1 receptor)
- PTK2B (protein tyrosine kinase 2 beta)
- RAB3D (RAB3D, member RAS oncogene family)
- RAC2 (Rac family small GTPase 2)
- RUFY4 (RUN and FYVE domain containing 4)
- S1PR1 (sphingosine-1-phosphate receptor 1)
- SIGLEC15 (sialic acid binding Ig like lectin 15)
- SLC4A2 (solute carrier family 4 member 2)
- SPP1 (secreted phosphoprotein 1)
- SRC (SRC proto-oncogene, non-receptor tyrosine kinase)
- SYK (spleen associated tyrosine kinase)
- TMEM119 (transmembrane protein 119)
- TMEM64 (transmembrane protein 64)
- TNFAIP3 (TNF alpha induced protein 3)
- TNFRSF11A (TNF receptor superfamily member 11a)
- TNFSF11 (TNF superfamily member 11)
- TPP1 (tripeptidyl peptidase 1)
- TRAF6 (TNF receptor associated factor 6)
- UBASH3B (ubiquitin associated and SH3 domain containing B)
- ZNF675 (zinc finger protein 675)
